Organism: Mus musculus
Source: Rat Genome Database disease ontology annotations
Evidence codes: IAGP association of genotype and phenotype; ISO sequence orthology

Genes annotated directly (1):
- Tdp1 (tyrosyl-DNA phosphodiesterase 1): IAGP from MouseDO; ISO from CTD; ISO from OMIM; 1 more

Disease: spinocerebellar ataxia with axonal neuropathy 1
A nervous system disease characterized by autosomal recessive inheritance of spinocerebellar ataxia and peripheral neuropathy that has material basis in homozygosity for a mutation in the TDP1 gene on chromosome 14q32.11.
Identifier: DOID:0090115
Synonyms: autosomal recessive spinocerebellar ataxia with axonal neuropathy 1; SCAN1; spinocerebellar ataxia type 1 with axonal neuropathy; TDP1-RELATED CONDITION
Parent terms: is a Autosomal Recessive Spinocerebellar Ataxia with Axonal Neuropathy
